# HOXC8 (homeobox C8)

Organism: Homo sapiens
Source: ChEA3 tissue library, urinary
Content: genes co-expressed with the factor in samples of this tissue

Co-expressed genes (300):
HOXC9, HOXC6, CDH24, SHISA8, HOXD9, ARHGAP33, PRRT2, TRPM5, RP11-213G2.5, ELOBP4, HOXC5, CCDC154, COL9A2, B4GALNT4, MIB2, RP11-579O24.1, SCX, UBALD1, PABPN1, RPS26P11, BGLAP, MMP23B, RP11-261B23.2, REC8, AGER,
H2BW2, MRPS21P7, AKAP8L, GNB3, HOXB5, RP11-261B23.1, MTATP6P27, DMPK, OR51A7, RP11-631M6.2, C20orf96, IZUMO4, ADM5, THOC6, RP13-395E19.4, LUC7L3, PCBP4, HOXA4, RPS15AP6, PLA2G4B, SHD, CTC-563A5.4, SCNN1D, COL13A1, EGFL8,
UPF3AP3, FBN3, GAPDHP66, PLPPR3, ATXN7L2, PTOV1, CTD-2521M24.13, DMRT3, OR6V1, FGF17, ZSCAN1, FTH1P6, HOXA2, PRSS50, HOXA5, HOXD10, MXD3, HMGN1P15, PAX2, GABBR1, IQCN, CLASRP, ATAT1, CES5AP1, HEXD,
POU5F1P6, AC139712.2, NOVA1, MAGED4B, RP11-129O7.2, LAG3, BRSK1, COL11A2, RP1-34B20.19, RRP7BP, USP42, CDK11A, RPS26P43, RP5-867C24.1, CYCSP28, ECEL1, RP11-1084A12.1, DISP3, ANKRD11, ANO8, KCNN1, RBM25, COL2A1, CHRNA7, OR52R1,
EVL, ULK1, TNFRSF25, SOBP, CFAP251, SRRT, GPR173, AL513523.1, AL513523.2, MATCAP1, PIANP, HOXC4, CDK11B, SOCS5P2, MAP2K7, CACNB1, CDH15, SIX5, C2CD4C, ELAVL4, KMT5C, CEACAM19, RP11-33E24.3, CCDC74B, ZMAT4,
UNCX, NUP58P1, PTMS, RHPN1, MEIS3, FO538757.1, BRICD5, COL9A1, GIGYF1, LPAR2, AC004019.10, RP11-2H8.4, RP11-231C14.4, C1QTNF4, RP11-831F12.3, SSBP4, MEF2B, CHTF18, TRDN, UPF3B, MSI1, PI4KAP2, PCED1A, WASH3P, NPIPP1,
NLGN2, TSPOAP1, RP13-685P2.8, CTD-2525I3.8, GTF2IRD1, CTC-281F24.5, PNKP, EYA1, CHD7, HOXD4, ADGRL1, DLG4, CTD-3236F5.1, UPF3A, CNTFR, AC009336.19, ROR2, SAMD11, NPAS4, PNISR, AC005776.1, GGA1, FOSL1P1, DYNC2I1, C1QTNF12,
SMARCD3, EBF4, SMARCA4, HOXA3, CDK3, SPACA6, PDCD7, SHC2, SLIT1, ABCC8, SRF, ACAP3, FAM133B, RPS27P25, ATG4B, ACIN1, UBE2I, VN1R1, TTC28, RP3-453I5.2, RP11-139K1.2, CH17-5A7.1, PLEKHG2, MPHOSPH8, HOXB6,
IP6K2, RTL5, LCAT, TTF1, RTF1, CDK10, PILRB, LUC7L, CEP164, UNK, TAF3, WHRN, IL11RA, DPYSL4, AC083822.2, WASH2P, ARID4B, SLC22A17, SEPTIN6, AC079781.8, HSP90AB4P, RP13-608F4.5, UPF2, SNRNP70, PPP2R3B,
CCNL2, YJEFN3, CENPT, KLF15, GDNF, CTD-2583A14.11, CRTC1, ST8SIA2, PLEKHG4B, RP11-524C21.1, MPP3, TMEM240, CYP27C1, SPSB3, ADAMTS13, SIX2, TCF25, CYTH2, DMWD, FAM156B, DNM1, RP11-697E2.9, DTX3, CORO6, PAICSP3,
PDZD7, PEAK3, RP11-248J23.5, GAPDHP45, RP11-1212A22.4, MEX3A, ZDHHC11B, AC138645.2, RP11-430K21.2, CASP9, OR51A3P, NR2F1, RPL21P44, SELENOV, ARGLU1, LRCH4, NTN5, RP11-567O18.1, NPIPA5, IGDCC3, SSBP3, CCT4P2, RPL21P122, HOXC10, LRRIQ1,
CCDC136, NNAT, ZRSR2P1, ZNF827, RP11-440D17.1, MDK, NSUN5P2, SAP25, NFE2L3P1, DENND6B, C1orf159, CROCC, TSC2, MYO15A, GS1-124K5.9, ADAMTS10, SYNGAP1, RBBP6, RP11-129I12.3, PRKCG, NFATC2IP, MFAP1P1, ITGA8, ZNF821, ENDOV
